neuronal ceroid lipofuscinosis 10
Danio rerio, Alliance of Genome Resources disease annotations

A neuronal ceroid lipofuscinosis that has material basis in homozygous or compound heterozygous mutation in the CTSD gene on chromosome 11p15.

Identifier: DOID:0110725
Synonyms: cathepsin D deficiency; Ceroid Lipofuscinosis, Neuronal, Cathepsin D-Deficient; CLN10; congenital neuronal ceroid lipofuscinosis; CTSD-RELATED DISORDER; neuronal ceroid lipofuscinosis due to cathepsin D deficiency
Parent terms: is a autosomal recessive disease; is a neuronal ceroid lipofuscinosis
Evidence codes: IEA electronic annotation

Associated genes (1):
- ctsd (cathepsin D): implicated via orthology, IEA based on CTSD (Hsa), Ctsd (Mmu)
